Organism: Candida albicans SC5314
Source: Gene Ontology annotations
Aspect: molecular function
Evidence codes: IBA biological aspect of ancestor; IMP mutant phenotype

Genes annotated directly (2):
- ESA1: enables, IMP PMID:23355007
- SAS2 (Sas2p): enables, IMP PMID:23355007; IBA

GO term: histone H4K16 acetyltransferase activity
Catalysis of the reaction: acetyl-CoA + histone H4 L-lysine (position 16) = CoA + histone H4 N6-acetyl-L-lysine (position 16). This reaction represents the addition of an acetyl group to the lysine at position 16 of histone H4.
Identifier: GO:0046972
Synonyms: histone acetylase activity (H4-K16 specific); histone acetyltransferase activity (H4-K16 specific); histone lysine acetyltransferase activity (H4-K16 specific)
Parent terms: is a histone H4 acetyltransferase activity
